Organism: Homo sapiens
Source: DSigDB
Evidence: Therapeutic Target Database

Inhibitor (4):
CDK2 CDK9 CCNA2 PCNA

Compound: MERIOLIN 6
